RAZAXABAN
Homo sapiens, Probes & Drugs

Targets (6):
- F2 (coagulation factor II, thrombin): inhibitor; biochemical pActivity 6.27
- F5 (coagulation factor V): inhibitor; biochemical pActivity 4.71
- CTRB1 (chymotrypsinogen B1): biochemical pActivity 5.07
- F9 (coagulation factor IX): inhibitor; biochemical pActivity 5.05
- PROC (protein C, inactivator of coagulation factors Va and VIIIa): biochemical pActivity 4.71
- F10 (coagulation factor X): inhibitor; biochemical pActivity 9.72
